Organism: Homo sapiens
Source: miEAA, miRPathDB GO Cellular component mature

microRNAs (1):
- hsa-miR-7852-3p

microRNA set: endoplasmic reticulum tubular network
